# cystinuria

Organism: Rattus norvegicus
Source: Alliance of Genome Resources disease annotations
Evidence codes: IEA electronic annotation

An amino acid metabolic disorder that involves the formation of cystine stones in the kidneys, ureter, and bladder.

Associated genes (2):
- Slc3a1 (solute carrier family 3 member 1): implicated via orthology, IEA based on SLC3A1 (Hsa); IEA based on SLC3A1 (Hsa), Slc3a1 (Mmu)
- Slc7a9 (solute carrier family 7 member 9): implicated via orthology, IEA based on SLC7A9 (Hsa), Slc7a9 (Mmu)

Further genes annotated to more specific terms (1):
- Camkmt (calmodulin-lysine N-methyltransferase)

Identifier: DOID:9266
Synonyms: CSNU; CSNU1; CSNU3; cystinurias; SLC3A1-RELATED CONDITION
Parent terms: is a urolithiasis; is a ureteral disease; is a bladder disease; is a Renal Aminoacidurias; is a amino acid metabolic disorder
Child terms with annotated genes: hypotonia-cystinuria syndrome (1)
